Organism: Xenopus tropicalis
Source: Gene Ontology annotations
Aspect: biological process
Evidence codes: IEA electronic annotation

Genes annotated directly (1):
- lrpprc (leucine rich pentatricopeptide repeat containing): acts upstream of or within, IEA

GO term: negative regulation of mitochondrial RNA catabolic process
Any process that stops, prevents, or reduces the frequency, rate or extent of the chemical reactions and pathways involving catabolism in the mitochondrion of RNA transcribed from the mitochondrial genome.
Identifier: GO:0000961
Parent terms: is a regulation of mitochondrial RNA catabolic process; is a negative regulation of RNA catabolic process
Regulates: negatively regulates mitochondrial RNA catabolic process
